GO term: cellular response to methylglyoxal
Species: Caenorhabditis elegans
Database: Gene Ontology annotations
Description: Any process that results in a change in state or activity of a cell (in terms of movement, secretion, enzyme production, gene expression, etc.) as a result of a methylglyoxal stimulus. Methylglyoxal is a 2-oxoaldehyde derived from propanal.
Identifier: GO:0097238
Parent terms: is a response to methylglyoxal; is a cellular response to aldehyde; is a cellular response to ketone
Child terms with annotated genes: cellular detoxification of methylglyoxal (3)
Aspect: biological process
Evidence codes: IDA direct assay; IMP mutant phenotype

Genes annotated directly (2):
- djr-1.1 (Glutathione-independent glyoxalase DJR-1.1): involved in, IMP PMID:22523093
- djr-1.2 (Glutathione-independent glyoxalase DJR-1.2): involved in, IDA PMID:22523093

Further genes annotated to more specific terms (1):
Y17G7B.3
